Organism: Homo sapiens
Source: Orphanet rare diseases and associated genes

Associated genes (1):
- H3-3A (H3.3 histone A): disease-causing somatic mutation(s), PMID:40402198 PMID:36493960

Disease: Diffuse hemispheric glioma-H3 G34-mutant
Identifier: ORPHA:715950
Parent terms: is a High-grade astrocytoma; is a Pediatric-type diffuse high-grade gliomas
